Disease: Fanconi anemia complementation group V
Species: Mus musculus
Database: Alliance of Genome Resources disease annotations
Description: A Fanconi anemia that has material basis in homozygous mutation in the MAD2L2 gene on chromosome 1p36.
Identifier: DOID:0111080
Synonyms: Fanconi anemia of complementation group V; FANCV; MAD2L2-RELATED CONDITION
Parent terms: is a autosomal recessive disease; is a Fanconi anemia
Evidence codes: IEA electronic annotation

Associated genes (1):
- Mad2l2 (MAD2 mitotic arrest deficient-like 2): implicated via orthology, IEA based on MAD2L2 (Hsa)
